Organism: Homo sapiens
Source: miEAA, miRPathDB GO Biological process mature

microRNAs (11):
- hsa-miR-29b-3p
- hsa-miR-138-5p
- hsa-miR-5008-5p
- hsa-miR-29a-3p
- hsa-miR-200c-3p
- hsa-miR-744-5p
- hsa-miR-429
- hsa-miR-144-3p
- hsa-miR-199a-3p
- hsa-miR-200b-3p
- hsa-miR-24-3p

microRNA set: negative regulation of epithelial cell apoptotic process
